alpha-tubulin binding (GO:0043014)
Homo sapiens, miEAA, GO Annotations indirect mature

microRNAs (752):
hsa-miR-6856-5p, hsa-miR-6840-3p, hsa-miR-2355-5p, hsa-miR-764, hsa-miR-3679-3p, hsa-miR-30a-5p, hsa-miR-4707-3p, hsa-miR-6722-5p, hsa-miR-6752-5p, hsa-miR-26a-5p, hsa-miR-4697-3p, hsa-miR-4665-5p, hsa-miR-4731-5p, hsa-miR-1207-5p, hsa-miR-513c-5p, hsa-miR-6894-3p, hsa-miR-382-5p, hsa-miR-331-3p, hsa-miR-3184-5p, hsa-miR-1247-3p, hsa-miR-520g-3p, hsa-miR-4306, hsa-miR-6807-5p, hsa-miR-6744-5p, hsa-miR-3529-5p,
hsa-miR-4647, hsa-miR-6856-3p, hsa-let-7c-5p, hsa-miR-3177-5p, hsa-miR-361-3p, hsa-miR-15b-5p, hsa-miR-144-5p, hsa-miR-6790-3p, hsa-miR-378a-3p, hsa-miR-6883-3p, hsa-miR-197-5p, hsa-miR-466, hsa-miR-6778-3p, hsa-miR-6887-5p, hsa-miR-20a-5p, hsa-miR-625-5p, hsa-miR-6884-5p, hsa-miR-181a-5p, hsa-miR-1246, hsa-miR-920, hsa-miR-3137, hsa-miR-1295b-5p, hsa-miR-6766-5p, hsa-miR-3194-3p, hsa-miR-4279,
hsa-miR-3163, hsa-miR-4743-3p, hsa-miR-6773-5p, hsa-miR-4310, hsa-miR-7107-5p, hsa-miR-4732-5p, hsa-miR-890, hsa-miR-4793-3p, hsa-miR-3616-5p, hsa-miR-6511a-5p, hsa-miR-199a-5p, hsa-miR-4487, hsa-let-7e-5p, hsa-miR-520c-3p, hsa-miR-106a-5p, hsa-let-7f-5p, hsa-miR-6829-3p, hsa-miR-548h-3p, hsa-miR-3120-5p, hsa-miR-6835-5p, hsa-miR-30c-5p, hsa-miR-4472, hsa-miR-92a-3p, hsa-miR-149-3p, hsa-miR-580-5p,
hsa-miR-876-5p, hsa-miR-181a-2-3p, hsa-miR-548d-3p, hsa-miR-302f, hsa-miR-548aw, hsa-miR-8055, hsa-miR-5583-3p, hsa-miR-7114-3p, hsa-miR-4797-5p, hsa-miR-590-3p, hsa-miR-4753-3p, hsa-miR-6134, hsa-miR-3672, hsa-miR-4483, hsa-miR-3155a, hsa-miR-3941, hsa-miR-7-2-3p, hsa-miR-654-5p, hsa-miR-4291, hsa-miR-6779-5p, hsa-miR-2278, hsa-miR-1255b-5p, hsa-miR-302c-3p, hsa-miR-5698, hsa-miR-5692c,
hsa-miR-16-1-3p, hsa-miR-27b-3p, hsa-miR-3175, hsa-miR-432-5p, hsa-miR-4524b-5p, hsa-let-7a-5p, hsa-miR-3926, hsa-miR-1303, hsa-miR-500b-3p, hsa-miR-1290, hsa-miR-6720-5p, hsa-miR-3132, hsa-miR-6726-5p, hsa-miR-1255a, hsa-miR-4698, hsa-miR-30c-1-3p, hsa-miR-4511, hsa-miR-1252-3p, hsa-miR-5187-5p, hsa-miR-4795-5p, hsa-miR-4669, hsa-miR-1976, hsa-miR-6504-3p, hsa-let-7a-2-3p, hsa-miR-887-5p,
hsa-miR-5702, hsa-miR-297, hsa-miR-7157-5p, hsa-miR-4701-3p, hsa-miR-146a-5p, hsa-miR-6818-5p, hsa-miR-6777-5p, hsa-let-7g-3p, hsa-miR-4524a-5p, hsa-miR-504-3p, hsa-miR-4644, hsa-miR-128-3p, hsa-miR-155-5p, hsa-miR-152-3p, hsa-miR-6864-3p, hsa-miR-548x-5p, hsa-miR-5579-5p, hsa-miR-3192-5p, hsa-miR-3618, hsa-miR-378c, hsa-miR-651-3p, hsa-miR-511-3p, hsa-miR-548z, hsa-miR-425-5p, hsa-miR-4525,
hsa-miR-17-5p, hsa-miR-6808-5p, hsa-miR-103a-3p, hsa-miR-30d-5p, hsa-miR-7851-3p, hsa-miR-424-5p, hsa-miR-646, hsa-miR-324-5p, hsa-miR-5787, hsa-miR-373-3p, hsa-miR-133a-3p, hsa-miR-378e, hsa-miR-107, hsa-miR-766-3p, hsa-miR-3160-3p, hsa-miR-6514-3p, hsa-miR-3651, hsa-miR-98-5p, hsa-miR-4643, hsa-miR-548f-5p, hsa-miR-211-5p, hsa-miR-1277-5p, hsa-miR-6877-5p, hsa-miR-522-5p, hsa-miR-548at-5p,
hsa-miR-520h, hsa-miR-520d-5p, hsa-miR-383-3p, hsa-miR-7159-3p, hsa-miR-450a-1-3p, hsa-miR-6842-5p, hsa-miR-3183, hsa-miR-619-5p, hsa-miR-4651, hsa-miR-7106-5p, hsa-miR-367-3p, hsa-miR-3689c, hsa-miR-519b-5p, hsa-miR-217-5p, hsa-miR-4494, hsa-miR-197-3p, hsa-miR-378b, hsa-miR-4802-5p, hsa-miR-423-3p, hsa-miR-6736-3p, hsa-miR-552-5p, hsa-miR-3145-3p, hsa-miR-6516-5p, hsa-miR-19a-3p, hsa-miR-942-3p,
hsa-miR-8065, hsa-miR-1180-5p, hsa-miR-552-3p, hsa-miR-3666, hsa-miR-8085, hsa-miR-214-5p, hsa-miR-215-5p, hsa-miR-455-3p, hsa-miR-34c-5p, hsa-miR-132-3p, hsa-miR-5186, hsa-miR-6787-5p, hsa-miR-3199, hsa-miR-302e, hsa-miR-4295, hsa-miR-4799-5p, hsa-miR-4500, hsa-miR-499b-5p, hsa-miR-4662b, hsa-miR-199b-5p, hsa-miR-526b-3p, hsa-miR-485-5p, hsa-miR-512-3p, hsa-miR-558, hsa-miR-6767-3p,
hsa-miR-4701-5p, hsa-miR-7106-3p, hsa-miR-195-5p, hsa-miR-372-3p, hsa-miR-7153-5p, hsa-miR-34b-3p, hsa-miR-378h, hsa-miR-5589-3p, hsa-miR-1183, hsa-miR-548ap-3p, hsa-miR-6089, hsa-miR-548ac, hsa-miR-548v, hsa-miR-148a-3p, hsa-miR-1229-5p, hsa-miR-193b-5p, hsa-miR-493-5p, hsa-miR-500a-3p, hsa-miR-7158-5p, hsa-miR-298, hsa-miR-125a-3p, hsa-miR-190a-3p, hsa-miR-6884-3p, hsa-miR-3189-3p, hsa-miR-1273h-5p,
hsa-miR-4677-3p, hsa-miR-219b-3p, hsa-miR-150-5p, hsa-miR-1-3p, hsa-miR-3654, hsa-miR-556-5p, hsa-miR-204-5p, hsa-miR-18b-5p, hsa-miR-6837-3p, hsa-miR-143-5p, hsa-miR-208b-5p, hsa-miR-4294, hsa-miR-4447, hsa-miR-6787-3p, hsa-miR-4265, hsa-miR-4715-5p, hsa-miR-615-3p, hsa-miR-4477a, hsa-miR-216a-5p, hsa-miR-140-3p, hsa-miR-550b-2-5p, hsa-miR-3689b-3p, hsa-miR-3167, hsa-miR-4753-5p, hsa-miR-365a-5p,
hsa-miR-1910-3p, hsa-miR-877-3p, hsa-miR-27a-3p, hsa-miR-637, hsa-miR-362-3p, hsa-miR-3667-5p, hsa-miR-7113-5p, hsa-miR-296-5p, hsa-miR-223-5p, hsa-miR-3668, hsa-miR-301b-3p, hsa-miR-8064, hsa-miR-454-3p, hsa-miR-1468-3p, hsa-miR-16-5p, hsa-miR-30b-3p, hsa-miR-4539, hsa-miR-29b-2-5p, hsa-miR-548e-5p, hsa-miR-4296, hsa-miR-6788-5p, hsa-miR-4519, hsa-miR-20b-5p, hsa-miR-4305, hsa-miR-106b-5p,
hsa-miR-22-3p, hsa-miR-4325, hsa-miR-1228-5p, hsa-miR-1265, hsa-miR-4755-5p, hsa-miR-589-5p, hsa-miR-153-5p, hsa-miR-5093, hsa-miR-4259, hsa-miR-761, hsa-miR-1304-3p, hsa-miR-30b-5p, hsa-miR-6499-3p, hsa-miR-8052, hsa-miR-5692a, hsa-miR-19b-3p, hsa-miR-4482-5p, hsa-miR-3681-3p, hsa-miR-520f-5p, hsa-miR-203a-3p, hsa-miR-573, hsa-miR-24-3p, hsa-miR-378i, hsa-miR-7-1-3p, hsa-miR-5591-5p,
hsa-miR-676-5p, hsa-miR-3135a, hsa-miR-4685-5p, hsa-miR-744-5p, hsa-miR-6760-3p, hsa-miR-4468, hsa-miR-6086, hsa-miR-3155b, hsa-miR-1915-3p, hsa-miR-1323, hsa-miR-6785-5p, hsa-miR-548aj-5p, hsa-miR-3924, hsa-miR-6893-5p, hsa-miR-365b-5p, hsa-miR-335-3p, hsa-miR-3661, hsa-miR-518f-5p, hsa-miR-4661-3p, hsa-miR-7110-3p, hsa-miR-3619-5p, hsa-miR-7977, hsa-miR-6776-3p, hsa-miR-7849-3p, hsa-miR-3934-5p,
hsa-miR-1275, hsa-miR-6885-5p, hsa-miR-9-5p, hsa-miR-1343-5p, hsa-miR-6780a-5p, hsa-miR-6734-3p, hsa-miR-122-5p, hsa-miR-6780a-3p, hsa-miR-548az-5p, hsa-miR-192-5p, hsa-miR-138-1-3p, hsa-miR-584-5p, hsa-miR-3162-3p, hsa-miR-6853-3p, hsa-miR-5585-3p, hsa-miR-378a-5p, hsa-miR-93-5p, hsa-miR-6512-3p, hsa-miR-5693, hsa-miR-3677-5p, hsa-miR-136-3p, hsa-miR-147a, hsa-miR-588, hsa-miR-4723-3p, hsa-miR-4728-5p,
hsa-miR-627-3p, hsa-miR-6796-3p, hsa-miR-18a-5p, hsa-miR-520a-3p, hsa-miR-193b-3p, hsa-miR-4430, hsa-miR-631, hsa-miR-7847-3p, hsa-miR-6507-5p, hsa-miR-608, hsa-miR-302b-3p, hsa-miR-1295a, hsa-miR-520b-3p, hsa-miR-186-5p, hsa-miR-4722-3p, hsa-miR-423-5p, hsa-miR-6888-3p, hsa-miR-1262, hsa-miR-1208, hsa-miR-483-5p, hsa-miR-6756-5p, hsa-miR-1306-5p, hsa-miR-519c-3p, hsa-miR-943, hsa-let-7b-5p,
hsa-miR-4464, hsa-miR-93-3p, hsa-miR-139-3p, hsa-miR-4475, hsa-miR-578, hsa-miR-5680, hsa-miR-374b-3p, hsa-miR-24-1-5p, hsa-miR-194-5p, hsa-miR-4316, hsa-miR-508-5p, hsa-miR-4736, hsa-miR-514b-5p, hsa-miR-490-3p, hsa-miR-1912-3p, hsa-miR-5589-5p, hsa-miR-4699-3p, hsa-miR-5006-3p, hsa-miR-523-5p, hsa-miR-185-5p, hsa-miR-4477b, hsa-miR-549a-3p, hsa-miR-526a-5p, hsa-miR-4763-5p, hsa-miR-6890-3p,
hsa-miR-1251-3p, hsa-miR-32-3p, hsa-miR-892a, hsa-miR-551b-5p, hsa-miR-6513-5p, hsa-miR-4320, hsa-miR-3202, hsa-miR-6873-5p, hsa-miR-1206, hsa-miR-4426, hsa-miR-548aa, hsa-miR-2467-5p, hsa-miR-4476, hsa-miR-875-3p, hsa-miR-520c-5p, hsa-miR-135a-5p, hsa-miR-124-5p, hsa-miR-6514-5p, hsa-miR-519d-3p, hsa-miR-6751-5p, hsa-miR-650, hsa-miR-149-5p, hsa-miR-135b-5p, hsa-miR-564, hsa-miR-202-3p,
hsa-miR-4309, hsa-let-7i-5p, hsa-miR-133b, hsa-miR-4505, hsa-miR-338-3p, hsa-miR-497-3p, hsa-miR-4735-3p, hsa-miR-4756-5p, hsa-miR-4720-3p, hsa-miR-142-3p, hsa-miR-378d, hsa-miR-548o-3p, hsa-miR-5011-5p, hsa-miR-6757-3p, hsa-miR-5001-3p, hsa-miR-3922-5p, hsa-miR-652-3p, hsa-miR-4684-5p, hsa-miR-6868-3p, hsa-miR-431-5p, hsa-miR-6823-5p, hsa-miR-3646, hsa-miR-141-5p, hsa-miR-208a-5p, hsa-miR-497-5p,
hsa-miR-5010-5p, hsa-miR-4748, hsa-miR-96-3p, hsa-miR-3652, hsa-miR-4652-3p, hsa-miR-377-3p, hsa-miR-3198, hsa-miR-34c-3p, hsa-miR-6724-5p, hsa-miR-302a-3p, hsa-miR-6851-5p, hsa-miR-503-5p, hsa-miR-6773-3p, hsa-miR-3133, hsa-miR-486-3p, hsa-miR-6791-3p, hsa-miR-6501-3p, hsa-miR-4455, hsa-miR-4478, hsa-miR-6870-5p, hsa-miR-299-3p, hsa-miR-5687, hsa-miR-21-5p, hsa-miR-6837-5p, hsa-miR-6845-3p,
hsa-miR-183-5p, hsa-miR-3612, hsa-miR-3165, hsa-miR-548s, hsa-miR-548c-3p, hsa-miR-148b-3p, hsa-miR-4284, hsa-miR-6731-5p, hsa-miR-659-3p, hsa-miR-6799-5p, hsa-miR-519b-3p, hsa-miR-30e-5p, hsa-miR-519a-3p, hsa-miR-2392, hsa-miR-6892-5p, hsa-miR-1289, hsa-miR-539-5p, hsa-miR-6781-5p, hsa-miR-3908, hsa-miR-4298, hsa-miR-153-3p, hsa-miR-6795-5p, hsa-miR-302d-3p, hsa-miR-335-5p, hsa-miR-6769a-5p,
hsa-miR-1293, hsa-miR-2276-3p, hsa-miR-4789-5p, hsa-miR-5683, hsa-miR-92a-2-5p, hsa-let-7f-2-3p, hsa-miR-518e-5p, hsa-miR-640, hsa-miR-494-3p, hsa-miR-3667-3p, hsa-miR-6867-5p, hsa-miR-1250-3p, hsa-miR-6758-3p, hsa-miR-5580-3p, hsa-let-7d-5p, hsa-miR-221-3p, hsa-miR-4503, hsa-miR-223-3p, hsa-miR-892c-5p, hsa-miR-7162-3p, hsa-miR-6811-3p, hsa-miR-6838-5p, hsa-miR-6885-3p, hsa-miR-5690, hsa-miR-5196-3p,
hsa-miR-144-3p, hsa-miR-5586-5p, hsa-miR-4740-3p, hsa-miR-6876-5p, hsa-miR-1285-5p, hsa-miR-548n, hsa-miR-7111-5p, hsa-miR-6832-5p, hsa-miR-4457, hsa-miR-484, hsa-miR-129-5p, hsa-miR-940, hsa-miR-7111-3p, hsa-miR-4322, hsa-miR-5089-5p, hsa-miR-6728-5p, hsa-miR-4650-3p, hsa-miR-1294, hsa-miR-6849-3p, hsa-miR-6847-3p, hsa-miR-96-5p, hsa-miR-8061, hsa-miR-130b-3p, hsa-miR-1244, hsa-miR-6506-5p,
hsa-miR-146b-5p, hsa-miR-510-3p, hsa-miR-3658, hsa-miR-7160-5p, hsa-miR-4706, hsa-miR-1272, hsa-miR-6836-3p, hsa-miR-4768-3p, hsa-miR-6821-3p, hsa-miR-4458, hsa-miR-4252, hsa-miR-934, hsa-miR-7704, hsa-miR-4723-5p, hsa-miR-15a-5p, hsa-miR-24-2-5p, hsa-miR-5587-5p, hsa-miR-1227-3p, hsa-miR-301a-3p, hsa-miR-3657, hsa-miR-4425, hsa-miR-623, hsa-miR-4755-3p, hsa-miR-3135b, hsa-miR-675-5p,
hsa-miR-4739, hsa-miR-4300, hsa-miR-7-5p, hsa-miR-548m, hsa-miR-421, hsa-miR-4789-3p, hsa-miR-6736-5p, hsa-miR-7856-5p, hsa-miR-422a, hsa-miR-6747-3p, hsa-miR-519c-5p, hsa-miR-1827, hsa-miR-4662a-5p, hsa-miR-4695-3p, hsa-miR-939-5p, hsa-miR-212-5p, hsa-miR-6721-5p, hsa-miR-6769b-5p, hsa-miR-7151-3p, hsa-miR-3122, hsa-miR-574-5p, hsa-miR-6880-5p, hsa-miR-4772-3p, hsa-miR-1243, hsa-miR-541-3p,
hsa-miR-5092, hsa-miR-548av-3p, hsa-miR-602, hsa-miR-518d-5p, hsa-miR-25-3p, hsa-let-7g-5p, hsa-miR-654-3p, hsa-miR-3123, hsa-miR-525-5p, hsa-miR-548bb-3p, hsa-miR-328-5p, hsa-miR-454-5p, hsa-miR-665, hsa-miR-379-5p, hsa-miR-4286, hsa-miR-567, hsa-miR-7852-3p, hsa-miR-885-5p, hsa-miR-378f, hsa-miR-1185-1-3p, hsa-miR-490-5p, hsa-miR-216a-3p, hsa-miR-8485, hsa-miR-891b, hsa-miR-6889-5p,
hsa-miR-6764-5p, hsa-miR-5692b, hsa-miR-548g-5p, hsa-miR-27b-5p, hsa-miR-215-3p, hsa-miR-622, hsa-miR-6807-3p, hsa-miR-127-5p, hsa-miR-214-3p, hsa-miR-660-5p, hsa-miR-520e-3p, hsa-miR-6715a-3p, hsa-miR-4777-5p, hsa-miR-541-5p, hsa-miR-6768-3p, hsa-miR-196b-5p, hsa-miR-7703, hsa-miR-891a-3p, hsa-miR-624-3p, hsa-miR-7109-5p, hsa-miR-6771-5p, hsa-miR-3119, hsa-miR-1234-3p, hsa-miR-154-5p, hsa-miR-3130-5p,
hsa-miR-518a-5p, hsa-miR-8076, hsa-miR-548t-5p, hsa-miR-1185-2-3p, hsa-miR-4530, hsa-miR-576-3p, hsa-miR-663a, hsa-miR-6888-5p, hsa-miR-26b-5p, hsa-miR-8071, hsa-miR-587, hsa-miR-411-5p, hsa-miR-6881-3p, hsa-miR-501-5p, hsa-miR-1908-5p, hsa-miR-520a-5p, hsa-miR-6879-3p, hsa-miR-4775, hsa-miR-4703-3p, hsa-miR-663b, hsa-miR-363-3p, hsa-miR-212-3p, hsa-miR-603, hsa-miR-4749-5p, hsa-miR-4451,
hsa-miR-4760-5p, hsa-miR-3913-5p, hsa-miR-32-5p, hsa-miR-6074, hsa-miR-1321, hsa-miR-5011-3p, hsa-miR-92b-3p, hsa-miR-1302, hsa-miR-186-3p, hsa-miR-548as-3p, hsa-miR-4793-5p, hsa-miR-4766-5p, hsa-miR-548t-3p, hsa-miR-7110-5p, hsa-miR-302c-5p, hsa-miR-3662, hsa-miR-6769b-3p, hsa-miR-6883-5p, hsa-miR-7108-5p, hsa-miR-363-5p, hsa-miR-4714-5p, hsa-miR-3929, hsa-miR-30c-2-3p, hsa-miR-130a-3p, hsa-miR-4679,
hsa-miR-6758-5p, hsa-miR-377-5p, hsa-miR-527, hsa-miR-6741-5p, hsa-miR-3190-3p, hsa-miR-3689d, hsa-miR-6727-3p, hsa-miR-3689a-3p, hsa-miR-519a-5p, hsa-miR-561-3p, hsa-miR-4649-3p, hsa-miR-4533, hsa-miR-4804-3p, hsa-miR-376c-3p, hsa-miR-6746-5p, hsa-miR-382-3p, hsa-miR-4722-5p, hsa-miR-329-3p, hsa-miR-524-5p, hsa-miR-4638-5p, hsa-miR-6825-5p, hsa-miR-6782-3p, hsa-miR-6745, hsa-miR-6803-5p, hsa-miR-520d-3p,
hsa-miR-4773, hsa-miR-4726-3p
